Organism: Mus musculus
Source: Alliance of Genome Resources disease annotations
Evidence codes: IEA electronic annotation; TAS traceable author statement

Associated genes (1):
- Aipl1 (aryl hydrocarbon receptor-interacting protein-like 1): implicated, TAS (Aipl1<tm1Mad>) PMID:15582159; TAS (Aipl1<tvrm127>) PMID:28859131; TAS (Aipl1<tm1Tili>) PMID:15365173; 2 more | implicated via orthology, IEA based on AIPL1 (Hsa)

Disease: Leber congenital amaurosis 4
A Leber congenital amaurosis that is characterized by a relatively severe phenotype, with maculopathy and marked bone-spicule pigmentary retinopathy in most and keratoconus and cataract in a large subset and that has material basis in mutation in the AIPL1 gene on chromosome 17p13.
Identifier: DOID:0110332
Synonyms: amaurosis congenita of Leber, 4; LCA4; Leber congenital amaurosis, type 4
Parent terms: is a autosomal recessive disease; is a Leber congenital amaurosis
